Chloroflexus aggregans DSM 9485: curated Gene Ontology annotations
Source: UniProt-GOA
Evidence codes: EXP inferred from experiment; ISS sequence or structural similarity

glycerol metabolic process (biological process, GO:0006071)
- glpK (Glycerol kinase): involved in, ISS

NADPH dehydrogenase activity (molecular function, GO:0003959)
- Cagg_2779 (NADPH dehydrogenase): enables, EXP PMID:33925162

glycerol kinase activity (molecular function, GO:0004370)
- glpK: enables, ISS
